Factor: CG32264 (uncharacterized protein)
Species: Drosophila melanogaster
Database: GTRD 18.06
Method: at least one ChIP-seq meta-cluster of the factor in the promoter, -1000 to +100 bp from the transcription start site

Bound genes (18):
CG7601, mRpS10, CG4496, CG34316, CG13501, Reps, CIA30, CHMP2B, t-cup, Lon, lncRNA:CR31044, eIF2Bbeta, Art3, Ugalt, Tcs5, GILT2, PIG-F, l(2)gd1
